Arf1 pathway
Mus musculus, NCI-Nature Pathway Interaction Database, Enrichment Map gene sets

Note: members projected from human orthologs

Genes (19):
- Ap2a1 (adaptor-related protein complex 2, alpha 1 subunit)
- Ap2m1 (adaptor-related protein complex 2, mu 1 subunit)
- Arf1 (ARF GTPase 1)
- Arfgap1 (ARF GTPase activating protein 1)
- Arfip2 (ARF interacting protein 2)
- Asap1 (ArfGAP with SH3 domain, ankyrin repeat and PH domain1)
- Cd4 (CD4 antigen)
- Clta (clathrin light chain A)
- Cltb (clathrin light chain B)
- Copa (coatomer protein complex subunit alpha)
- Cyth2 (cytohesin 2)
- Gbf1 (golgi-specific brefeldin A-resistance factor 1)
- Gga3 (golgi associated, gamma adaptin ear containing, ARF binding protein 3)
- Gosr2 (golgi SNAP receptor complex member 2)
- Kdelr1 (KDEL (Lys-Asp-Glu-Leu) endoplasmic reticulum protein retention receptor 1)
- Pip5k1a (phosphatidylinositol-4-phosphate 5-kinase, type 1 alpha)
- Pld2 (phospholipase D2)
- Rac1 (Rac family small GTPase 1)
- Uso1 (USO1 vesicle docking factor)
